# Barrett's esophagus

Organism: Caenorhabditis elegans
Source: Alliance of Genome Resources disease annotations
Evidence codes: IEA electronic annotation

An esophageal disease characterized by a change of normal esophageal squamous epithelium to a columnar and intestinal-type epithelium.

Associated genes (21):
- ascc-1 (K Homology domain-containing protein): implicated via orthology, IEA based on ASCC1 (Hsa)
- bec-1 (Beclin homolog): marker via orthology, IEA based on Becn1 (Rno); IEA based on BECN1 (Hsa)
- cki-2 (Cyclin-dependent kinase inhibitor domain-containing protein): marker via orthology, IEA based on CDKN1A (Hsa)
- coh-1 (Rad21/Rec8-like protein C-terminal eukaryotic domain-containing protein;Rad21_Rec8 domain-containing protein): implicated via orthology, IEA based on RAD21 (Hsa)
- daf-12 (Nuclear hormone receptor HR3;Nuclear hormone receptor family member daf-12): implicated via orthology, IEA based on VDR (Hsa)
- dbl-1 (Protein dbl-1): marker via orthology, IEA based on BMP4 (Hsa), Bmp4 (Rno)
- elt-1 (GATA-type domain-containing protein;Transcription factor elt-1): marker via orthology, IEA based on GATA6 (Hsa)
- fkh-7 (Fork-head domain-containing protein): implicated via orthology, IEA based on FOXP1 (Hsa)
- glct-1 (Galactosylgalactosylxylosylprotein 3-beta-glucuronosyltransferase): implicated via orthology, IEA based on B3GAT2 (Hsa)
- glct-2 (Galactosylgalactosylxylosylprotein 3-beta-glucuronosyltransferase): implicated via orthology, IEA based on B3GAT2 (Hsa)
- glct-3 (Galactosylgalactosylxylosylprotein 3-beta-glucuronosyltransferase): implicated via orthology, IEA based on B3GAT2 (Hsa)
- glct-4 (Galactosylgalactosylxylosylprotein 3-beta-glucuronosyltransferase): implicated via orthology, IEA based on B3GAT2 (Hsa)
- glct-5 (Galactosylgalactosylxylosylprotein 3-beta-glucuronosyltransferase): implicated via orthology, IEA based on B3GAT2 (Hsa)
- glct-6 (Galactosylgalactosylxylosylprotein 3-beta-glucuronosyltransferase): implicated via orthology, IEA based on B3GAT2 (Hsa)
- gpx-3 (Glutathione peroxidase 3): implicated via orthology, IEA based on GPX3 (Hsa)
- gpx-4 (Glutathione peroxidase): implicated via orthology, IEA based on GPX3 (Hsa)
- gpx-5 (Glutathione peroxidase): implicated via orthology, IEA based on GPX3 (Hsa)
- nhr-48 (Nuclear hormone receptor family member nhr-48;Nuclear receptor domain-containing protein): implicated via orthology, IEA based on VDR (Hsa)
- pal-1 (Homeobox protein pal-1): marker via orthology, IEA based on CDX2 (Hsa)
- scc-1 (Sister chromatid cohesion protein 1): implicated via orthology, IEA based on RAD21 (Hsa)
- zmp-5 (Peptidase metallopeptidase domain-containing protein): implicated via orthology, IEA based on MMP1 (Hsa), MMP12 (Hsa)

Identifier: DOID:9206
Synonyms: Barrett's esophagus with esophagitis; Barrett's oesophagus; Barrett's Syndrome; Barrett's ulcer of esophagus; Barrett epithelium; Barrett esophagus
Parent terms: is a esophageal disease; is a Digestive System Abnormalities
